Imperforate tricuspid valve
Homo sapiens, Human Phenotype Ontology gene annotations

A tricuspid valve that has failed to open.

Identifier: HP:0011575
Synonyms: Unopened tricuspid valve
Parent terms: is a Abnormal tricuspid valve morphology; is a Imperforate atrioventricular valve

Genes with this phenotype in their diseases (1):
- MYH7 (myosin heavy chain 7): Ebstein malformation of the tricuspid valve (ORPHA:1880, very frequent)
